NTNG2 (Homo sapiens): relations recorded in curated interaction databases

NTNG2 interacts with ADRA1A (IntAct/BioGRID) [PMID 28298427]; CCR2 (IntAct/BioGRID) [PMID 28298427]; EWSR1 (IntAct/BioGRID/HPRD) [PMID 16189514]; LRRC4 (IntAct/BioGRID) [PMID 21946559]; LRRC4C (IntAct) [PMID 21946559]; MKRN2 (BioGRID) [PMID 32460013]; PRKAA1 (BioGRID) [PMID 31900314]; TRIM37 (BioGRID) [PMID 33194618].